Transcription factor: ZBTB4 (zinc finger and BTB domain containing 4)
Species: Homo sapiens
Database: ChEA3 tissue library, liver
Content: genes co-expressed with the factor in samples of this tissue

Co-expressed genes (300):
CHD3, SYDE1, NLGN2, MARVELD1, SPEG, DTX3, HDAC7, RBMS2, TMEM43, PXN, COL5A1, TRERF1, PACS1, PIP5K1C, ELF4, MXRA8, RECK, FBN1, RP11-339B21.8, ZBTB47, MEIS3, PTGES, TCEAL3, WWC3, MAML2,
WNT5A, IRX2-DT, B3GNT9, RAI1, RNF145, CUEDC1, MNMIP1, BMP1, NIBAN2, MOXD1, ZNF532, IFT140, TP53BP1, ARHGEF17, FCHSD1, CACNB3, FAP, ATP2B4, FKBP10, SMG6, LAYN, CERCAM, COL16A1, UBASH3B, IQSEC2,
MXRA7, AHDC1, HOMER3, TMEM132A, PTK7, SLC9A1, COL1A2, JPH2, PAM, CHST14, CD248, ZNF827, ADAMTS6, PTPN14, APP, RAB11FIP5, ABL1, TEAD3, MTCL2, NFATC4, CLIP3, LIMA1, CORO6, PORCN, CACNA2D3,
ESYT2, ANKRD52, EPN2, FGD1, AHNAK2, RBFOX2, C22orf23, TANC2, CSRNP2, MAP4, LZTS2, NTF4, CCDC80, SEMA3C, TRIP10, SCRN1, ASAP2, IRX2, MINK1, TMTC2, SLC38A1, CSNK1E, SRGAP2, GRHL2, PIEZO1,
SPIN1, KIRREL1, SNAI2, CAMSAP2, MPRIP, RAP1GAP2, EFEMP2, TPBG, TFE3, XAGE2, CLCF1, CACNB1, MXRA5, EFS, ARMCX2, MAP7D1, VGLL3, MYO9B, CCNG2, LIMK1, CTB-60B18.22, INPPL1, NIPAL3, PIP5K1A, RERE,
FZD1, KDM5B, TRIO, UBE2Z, SH3GLB2, CUX1, SAMTOR, PPP1R13L, EVC, PHLDB1, PRDM4, FKBP9, JCAD, SYNGAP1, CDKN2B, MYOCD, P3H3, YWHAQ, TENT5B, RPL29P19, S1PR3, EXOC6B, ZDHHC7, ALCAM, DLG4,
GPR173, VTCN1, MYO1C, PLEKHG5, TCP11L1, RABGAP1, SPARC, GALNT6, NACAD, ITGAV, ACTN1, PLXNA3, PYGO1, SEMA5A, FN1, UCN2, SNX12, CHPF2, SFXN3, KIAA0753, CGB7, TOM1L2, LYPD3, DBN1, ITGB5,
CDR2L, PHKA1, GNA12, PHETA2, TIMP3, OVCH2, PRAG1, FZD2, GOLGA2, C8orf58, MFAP5, SEPTIN8, ANXA8, PPP2R3A, MARCHF10, FBXO41, RIPOR1, SSH1, GDI1, PFN2, ASAP1, PHLDA3, MICALL1, AMPD3, PDGFB,
RUNX1, ATN1, TGFB1, MTCL1, SMARCD3, GPX8, SLITRK6, VPS39, CCN1, KRT223P, CPXM2, GALNT7, SLC39A13, MB21D2, ABCC1, IGF1R, PEA15, DCTN1, IQGAP1, NCS1, PIAS3, AHNAK, DSC3, DMWD, FSCN2,
JADE2, TIMP2, SGSM2, EVA1B, THBS3, OR2T10, ANKIB1, NCKAP5L, DKK3, GLT8D2, KCTD10, EHD2, CDON, COL7A1, FOSL2, ERCC6, RUSC2, COL12A1, PALLD, KRT34, GPR107, TPM4, DYRK1B, GOLGA6L2, MEX3B,
SERTAD4, OXSR1, DOCK1, ARF3, PCDHGB5, ITGB1, CTF1, GNAS, GYS1, HNRNPUL1, SLC27A6, RARG, KCTD1, SLC9A5, ERVV-1, PPFIA4, OR2H2, TBC1D20, MSLNL, BNIPL, YEATS2, DNAAF9, ZNF436, DLG3, ASAP3,
CAPNS1, CCDC89, ATP10D, ZNF384, GSK3B, MPZL1, PRR15, SAMD4B, CCDC74B, DACT1, PCDHGA12, SSC5D, TENM3, SLC6A6, GRAMD2A, DLGAP4, PRX, OR7C1, ANXA1, RBM15B, PLEC, CAMSAP1, GABBR1, RASSF8, MBTPS1
